TET1 (tet methylcytosine dioxygenase 1)
Homo sapiens, ChEA3 tissue library, brain

Content: genes co-expressed with the factor in samples of this tissue

Co-expressed genes (300):
TMSB15A, CHD7, LBR, ZNF462, RBMX, RP11-384A12.1, NCOA3, RSL24D1P2, HNRNPR, EZH2, PHF6, TRIM24, ZNF286A, CBX5, LCOR, TEKTL1, LSM6P2, SRSF10, SRSF3, NASP, SMARCC1, SMC3, HDAC2, MKI67, WNK3,
IGF2BP1, AC078899.4, H3-3B, RPL7P14, NPM1, NHSL1, KDM5B, ZNF254, USP3, XRCC5, HELLS, BARD1, FUBP1, HMGB2, SINHCAF, ACVR2B, IDH1, PRPF40A, MTF2, NUP107, TTC6, HMGN2, CKS2, HMGB1, WEE1,
RPL21, MLLT10, SALL4, TOR1AIP2, CKAP2, FANCD2, ZNF426, RP11-476J6.1, THRAP3, CTA-292E10.7, ZFHX4, PTTG1, EXOSC8, OR8B9P, KAT6A, MTPAP, TOX3, MSH6, IGF2BP3, CNIH4, H2AZ1, ZNF675, AKAP13, TET1P1, RPS15A,
PBRM1, SET, EIF2S3, ZNF430, MOB1A, SYNE2, VEZF1, ANKRD10, SRSF7, ASPM, ZNF738, TMEM97, RP13-619I2.2, CHD1, TMEM33, ZNF43, PRR11, ILF2, TCF23, HMGA2, RO60, CCNB2, TP53, ZNF124, NUSAP1,
HMGB3, PPAT, CD300LB, PAICS, TMPO, CASP2, BIRC5, MAPK1IP1L, KDM1A, PSMC6, ZNF814, HNRNPC, ZNF714, SLC5A1, KIAA1958, REST, OCLN, SLED1, MRPL42, RPL5, C4orf36, RRM1, ARID2, DCLRE1C, FAM117B,
EYA3, LSM12, NANOG, PHIP, SUPT16H, RP1-154J13.3, TMEM236, PAPOLA, MAD2L1, RMI1, SNRPE, SNRPG, ZNF280C, CSNK1A1, SGO2, ATAD5, TRIM71, PCLAF, TPX2, IYD, POU2F1, THOC2, APEX1, UBE2T, GDAP2,
ORC6, KIF14, RPL31P53, CSE1L, LDHAL6CP, CHEK1, TCF12, GLI3, MB21D2, TNRC6B, TGIF2, TOP2A, DLGAP5, MCM8, PPP6R3, LIN28B, FGD4, ZDHHC15, CPAP, PRPS1P1, CENPF, SLX4IP, SCAF11, ZNF207, ADNP,
BRCA2, PSMB1, EIF3A, ACSM2A, AASS, EIF3M, PRKDC, FCRL3, ECT2, SUMO1, SRP9, CENPK, CCDC14, RDH16, HNRNPA1, ZNF100, PDE6A, SKIDA1, AC006077.4, FAM111B, MMS22L, G2E3, RP11-449H3.3, N4BP2, TTK,
CTCFL, BAZ1A, MDM4, IGF2BP2, MARCKS, DPH6, EFCAB3, AC011043.1, LY9, GJC1, SSB, EIF3E, HSPD1, MTAP, APELA, AP003068.18, WTAP, OR13H1, MTRF1, FZD3, MIS18BP1, BRIP1, NREP, SRSF6, LRRN1,
POLQ, RP3-422G23.4, BUB1, CDK1, ZNF347, QSER1, NBEAL1, CBX3, RBM28, RTKN2, ZNF730, RP4-635E18.9, FDFT1, TIA1, PRTG, SNRPFP3, DLEU1, PHACTR4, C9orf57, NFYA, PATE4, WRN, SKIL, KLHL23, CENPE,
G3BP1, AFG2A, AC062016.3, RANBP17, RP11-15E18.5, RP1-76C18.1, WDHD1, DELEC1, CLEC2D, HNRNPA2B1, ODC1, MARCHF7, NONO, ZNF292, BAZ2B, TMSB15B, SNRPGP11, ALG10B, CD24, SKA1, UHRF1, PSMB5, L2HGDH, CIP2A, RP11-241J12.1,
KIF23, RP11-1035H13.3, SLC22A16, KLHL33, C6orf62, SF3B6, RESF1, ZNF260, RP11-153M7.3, KIF18A, NDC80, ZNF286B, CREB1, SALL3, KIF20B, MCM3, AQR, SPC25, JPT1, RBM7, SNRPGP10, EYS, ANKRD20A19P, CARD8, RP11-1023L17.1
